Disease: Diamond-Blackfan anemia 19
Species: Xenopus tropicalis
Database: Alliance of Genome Resources disease annotations
Description: A Diamond-Blackfan anemia that has material basis in heterozygous mutation in the RPL35 gene on chromosome 9q33.3.
Identifier: DOID:0111886
Synonyms: DBA19; RPL35-RELATED CONDITION; RPL35-related Diamond-Blackfan anemia
Parent terms: is a autosomal dominant disease; is a Diamond-Blackfan anemia
Evidence codes: IEA electronic annotation

Associated genes (1):
- rpl35 (ribosomal protein L35): implicated via orthology, IEA based on RPL35 (Hsa)
